Organism: Homo sapiens
Source: DisGeNET, all sources
Class: Neoplastic Process

Score 0.1 to 0.3 (4):
BRAF, CALR, TRIM21, TTR

Score below 0.1, mostly text-mined (44):
- SST (somatostatin)
- ANXA10 (annexin A10)
- KRAS (KRas proto-oncogene, GTPase)
- MLH1 (mutL homolog 1)
- GRK2 (G protein-coupled receptor kinase 2)
- AR (androgen receptor)
- BMP4 (bone morphogenetic protein 4)
- CTNNB1 (catenin beta 1)
- ELK3 (ETS transcription factor ELK3)
- EPHB1 (EPH receptor B1)
- EPHB2 (EPH receptor B2)
- GABPA (GA binding protein transcription factor subunit alpha)
- GSTP1 (glutathione S-transferase pi 1)
- HBA1 (hemoglobin subunit alpha 1)
- HBA2 (hemoglobin subunit alpha 2)
- HBB (hemoglobin subunit beta)
- HP (haptoglobin)
- HES1 (hes family bHLH transcription factor 1)
- MAPT (microtubule associated protein tau)
- MARK1 (microtubule affinity regulating kinase 1)
- MCM2 (minichromosome maintenance complex component 2)
- MGMT (O-6-methylguanine-DNA methyltransferase)
- MME (membrane metalloendopeptidase)
- MUC2 (mucin 2, oligomeric mucus/gel-forming)
- MUC5AC (mucin 5AC, oligomeric mucus/gel-forming)
- NFE2L2 (NFE2 like bZIP transcription factor 2)
- NOS1 (nitric oxide synthase 1)
- NOS2 (nitric oxide synthase 2)
- PIK3CA (phosphatidylinositol-4,5-bisphosphate 3-kinase catalytic subunit alpha)
- PTCH1 (patched 1)
- PTGS2 (prostaglandin-endoperoxide synthase 2)
- SLC6A2 (solute carrier family 6 member 2)
- SOD1 (superoxide dismutase 1)
- SOD2 (superoxide dismutase 2)
- TP53 (tumor protein p53)
- GATD3 (glutamine amidotransferase class 1 domain containing 3)
- AIP (AHR interacting HSP90 co-chaperone)
- SLIT2 (slit guidance ligand 2)
- RNF43 (ring finger protein 43)
- REEP1 (receptor accessory protein 1)
- MIR200A (microRNA 200a)
- MIR31 (microRNA 31)
- MIR96 (microRNA 96)
- GATD3B

Disease: Sessile Serrated Adenoma/Polyp
UMLS: C2732618
